microRNA set: GO0008508 bile acid:sodium symporter activity
Species: Mus musculus
Database: miEAA, miRWalk GO mature

microRNAs (1):
mmu-miR-149-5p
